Organism: Mus musculus
Source: miEAA, GO Annotations indirect mature

microRNAs (16):
mmu-miR-434-3p mmu-miR-875-3p mmu-miR-149-5p mmu-miR-136-5p mmu-let-7b-5p mmu-miR-297a-5p mmu-miR-9-5p mmu-miR-301b-3p mmu-miR-324-3p mmu-miR-362-5p mmu-miR-129-5p mmu-miR-541-5p mmu-miR-17-5p mmu-miR-34b-5p mmu-miR-26a-5p mmu-miR-19b-3p

microRNA set: chloride channel inhibitor activity (GO:0019869)
